Organism: Homo sapiens
Source: miEAA, NPInter mature

microRNAs (4):
hsa-miR-22-3p, hsa-miR-346, hsa-miR-532-3p, hsa-miR-6893-3p

microRNA set: VPS9D1-AS1
